defense response to Gram-positive bacterium
Macaca mulatta, Gene Ontology annotations

Reactions triggered in response to the presence of a Gram-positive bacterium that act to protect the cell or organism.

Identifier: GO:0050830
Synonyms: defence response to Gram-positive bacteria; defence response to Gram-positive bacterium; defense response to Gram-positive bacteria
Parent terms: is a defense response to bacterium
Aspect: biological process
Evidence codes: IBA biological aspect of ancestor; IDA direct assay; IEA electronic annotation; ISS sequence or structural similarity

Genes annotated directly (10):
- RTD1B (demidefensin 1): involved in, IDA PMID:10521339; IBA
- DEFB1 (defensin beta 1): involved in, IBA; IEA; ISS
- RTD1A (demidefensin 2): involved in, IDA PMID:10521339; IBA
- LYZ (lysozyme): involved in, IEA; IBA
- DEFB4 (b-defensin2-like): involved in, IEA; ISS
- PPP1R11 (protein phosphatase 1 regulatory inhibitor subunit 11): involved in, ISS
- DEFB118 (defensin beta 118): involved in, IEA; ISS
- LBP (lipopolysaccharide binding protein): involved in, IEA; IBA
- HMGB2 (high mobility group box 2): involved in, IEA; ISS
- MYD88 (MYD88 innate immune signal transduction adaptor): involved in, IBA; ISS; IEA

Genes annotated directly: involved in, IEA (37):
IL18 H2BC12 STAB2 H2BC11 PLA2G2A LOC114676064 DEFB119 LOC694235 SSC5D PLA2G1B IL17F CTSG IL17A CASP4 RARRES2 IL12A IL1B LOC114675435 NLRP6 TLR2 FAU DEFB136 MR1 FGR LOC107000809
H2BC10 LOC114680396 HAVCR2 MPEG1 DEFB114 LOC114675439 DROSHA DEFB128 IL7R GSDMD ADAM17 MAMU-E

Genes annotated directly: involved in, IBA (25):
A0A1D5QQV7, A0A5F7ZAL9, A0A5F7ZH18, ANG, DEFA1, DEFA4, DEFA6, HAMP, LALBA, LOC100425237, LOC114679273, LOC574310, LOC703578, LYG1, P60031, P60032, P82319, P82320, RNASE1, RNASE10, RNASE3, RNASE4, RNASE9, RTD1C, TNFRSF14

Genes annotated directly: involved in, IBA; IEA (8):
CAMP, LYG2, PGLYRP1, PGLYRP2, PGLYRP3, PGLYRP4, RNASE6, RNASE7
